# Scml2 (Scm polycomb group protein like 2)

Organism: Mus musculus
Source: RegNetwork

Targets (1):
- Irs1 (insulin receptor substrate 1)
